Organism: Homo sapiens
Source: Enrichr library Rare Diseases GeneRIF ARCHS4 Predictions
Set type: genes associated with a disease
Resource: https://www.ncbi.nlm.nih.gov/gene/about-generif

Genes (200):
STXBP1 ANK2 REEP1 NTRK3 GPC2 SOX4 MYEF2 CELF3 MORN4 DPYSL2 NOVA1 KIAA0408 PJA2 TUBB3 CLIP3 KIAA1549 SERINC1 TAGLN3 POU3F3 ADGRL3 NLGN2 AKAP6 KIF3C CCNI ARNT2
TTC3 JPT1 TUBB2B TNKS RAB6B SOX11 RASAL2 VANGL2 SCN3A ZNF532 SEPTIN3 BMERB1 GAP43 GSK3B MARCKSL1 RP3-403A15.5 PNMA8A TENM4 DYNC1I2 STOX2 DRAXIN TMEM59L PGM2L1 ATCAY PAK3
MYT1L CTNND2 STMN4 NRXN1 SYT4 GNG3 KIDINS220 KLC1 FAXC L1CAM CTNNA2 NKAIN1 KIF21B MAGED1 MAP6 GDAP1L1 RTN1 ARHGAP33 NSG1 FNBP1L CADM2 TMOD2 RAB3A TCAF1 DPYSL5
ARHGAP21 ACTL6B GNAO1 CBX5 PFN2 UCHL1 DPYSL4 NGRN NMNAT2 RBFOX2 TUBB GRIA2 CEP170 RAB3C MAPK10 KIF5C MYT1 GRIA1 SNAP91 ENC1 GSTA4 DCLK2 YWHAQ SRGAP3 SYT11
MAP1B MAPT ATAT1 AGAP1 MLLT11 KIF21A GDI1 PGAP1 STMN2 USP22 GNG2 KALRN NCAM1 USP11 PNMA2 NREP CCDC184 PAFAH1B3 NLGN3 SLC4A8 TRIM2 RTN3 STMN1 ATL1 BLCAP
DPYSL3 SCN3B PNMA1 FXYD6 CSRNP3 SRRM4 FEZ1 ST8SIA2 BASP1 HECW1 C14orf132 NBEA KLF7 BCL9 DCLK1 WDR47 TMEM35A SBK1 HMGCS1 NDRG4 OGA APLP1 MAP2 APC CRMP1
AMER2 ELAVL2 WSB1 PTPRD KIFAP3 CDK5R1 CHL1 WASF1 BEX1 NDFIP1 MAGED4B KIF3A ABI2 APBB1 CLASP2 ZC2HC1A PTPN5 ZFHX4 HSDL1 JAKMIP2 CLVS2 KCNQ3 ROBO1 TUBB2A KIF1B
RUNX1T1 KIF1A INA PKIA SYT1 TP53BP1 ELAVL4 ADD2 APBA2 GDAP1 TERF2IP XPR1 DNER ELAVL3 SV2A PHF21B PPP2R2B NACAD NFASC NSG2 RUFY3 PPFIA2 PAK5 MSANTD3-TMEFF1 ENO2

Gene set: Lissencephaly isolated
